Organism: Homo sapiens
Source: miEAA, GO Annotations indirect mature

microRNAs (902):
hsa-miR-2113, hsa-miR-5582-3p, hsa-miR-362-5p, hsa-miR-27b-3p, hsa-miR-6512-5p, hsa-miR-5186, hsa-miR-6852-3p, hsa-miR-3622a-3p, hsa-miR-3926, hsa-miR-31-5p, hsa-miR-6853-3p, hsa-miR-16-5p, hsa-miR-513b-3p, hsa-miR-3622b-5p, hsa-miR-6773-3p, hsa-miR-877-3p, hsa-miR-762, hsa-miR-548am-5p, hsa-miR-6878-3p, hsa-miR-2681-5p, hsa-miR-4784, hsa-miR-6741-3p, hsa-miR-7160-5p, hsa-miR-150-5p, hsa-miR-567,
hsa-miR-4285, hsa-miR-1268a, hsa-miR-149-3p, hsa-miR-7154-3p, hsa-miR-4654, hsa-miR-425-5p, hsa-miR-4433b-5p, hsa-miR-4777-5p, hsa-miR-4284, hsa-miR-6727-5p, hsa-miR-216b-5p, hsa-miR-6728-5p, hsa-miR-148a-3p, hsa-miR-1233-3p, hsa-miR-890, hsa-miR-1278, hsa-miR-6778-5p, hsa-miR-3691-3p, hsa-miR-4764-3p, hsa-miR-4306, hsa-miR-4708-3p, hsa-miR-4271, hsa-miR-4505, hsa-miR-548am-3p, hsa-let-7i-5p,
hsa-miR-5591-3p, hsa-miR-7976, hsa-miR-1268b, hsa-miR-4733-5p, hsa-miR-5010-5p, hsa-miR-496, hsa-miR-4683, hsa-miR-6794-5p, hsa-miR-30d-3p, hsa-miR-505-5p, hsa-miR-548ae-5p, hsa-miR-378j, hsa-miR-3916, hsa-miR-374b-3p, hsa-miR-6872-3p, hsa-miR-210-3p, hsa-miR-548e-5p, hsa-miR-211-3p, hsa-miR-6734-5p, hsa-miR-24-3p, hsa-miR-124-3p, hsa-miR-5001-3p, hsa-miR-7155-5p, hsa-miR-148b-3p, hsa-miR-375-3p,
hsa-miR-4701-3p, hsa-miR-4698, hsa-miR-378a-5p, hsa-miR-5583-3p, hsa-miR-8072, hsa-miR-618, hsa-miR-523-5p, hsa-miR-6807-5p, hsa-miR-6847-5p, hsa-miR-3911, hsa-miR-578, hsa-miR-5090, hsa-miR-4666a-3p, hsa-miR-8089, hsa-miR-8069, hsa-miR-556-3p, hsa-miR-124-5p, hsa-miR-6844, hsa-miR-1183, hsa-miR-200c-3p, hsa-miR-3163, hsa-miR-519a-3p, hsa-miR-3160-3p, hsa-miR-449b-5p, hsa-miR-200b-3p,
hsa-miR-891b, hsa-miR-6799-5p, hsa-miR-122-5p, hsa-miR-6792-5p, hsa-miR-525-5p, hsa-miR-548an, hsa-miR-548d-5p, hsa-miR-4446-3p, hsa-miR-190a-3p, hsa-miR-6507-5p, hsa-miR-203a-3p, hsa-miR-3934-3p, hsa-miR-519e-5p, hsa-miR-646, hsa-miR-4259, hsa-miR-3942-3p, hsa-miR-4525, hsa-miR-548aa, hsa-miR-1295b-3p, hsa-miR-6845-5p, hsa-miR-548o-3p, hsa-miR-301a-3p, hsa-miR-6501-5p, hsa-miR-4740-3p, hsa-miR-152-3p,
hsa-miR-5007-5p, hsa-miR-137-3p, hsa-miR-548ao-5p, hsa-miR-19a-3p, hsa-miR-365b-5p, hsa-miR-106a-3p, hsa-miR-520d-5p, hsa-miR-296-3p, hsa-miR-5681b, hsa-miR-5688, hsa-miR-545-3p, hsa-miR-130a-5p, hsa-miR-1538, hsa-miR-581, hsa-miR-1249-5p, hsa-miR-6775-5p, hsa-miR-495-3p, hsa-miR-8077, hsa-miR-4430, hsa-miR-501-3p, hsa-miR-512-5p, hsa-miR-296-5p, hsa-miR-6752-5p, hsa-miR-186-3p, hsa-miR-3663-5p,
hsa-miR-3127-5p, hsa-miR-373-3p, hsa-let-7c-5p, hsa-miR-4477b, hsa-miR-4747-3p, hsa-miR-502-3p, hsa-miR-671-5p, hsa-miR-4722-3p, hsa-miR-1301-3p, hsa-miR-520d-3p, hsa-miR-3138, hsa-miR-7844-5p, hsa-miR-1233-5p, hsa-miR-7843-5p, hsa-miR-125a-3p, hsa-miR-4472, hsa-miR-4662b, hsa-miR-8485, hsa-miR-30d-5p, hsa-miR-6736-5p, hsa-miR-34b-3p, hsa-miR-30a-5p, hsa-miR-4723-5p, hsa-miR-1200, hsa-miR-6867-5p,
hsa-miR-765, hsa-miR-3652, hsa-miR-320a-3p, hsa-miR-125b-5p, hsa-miR-6789-3p, hsa-miR-2467-3p, hsa-miR-548ap-3p, hsa-miR-4441, hsa-miR-6875-3p, hsa-miR-6876-5p, hsa-miR-548ar-3p, hsa-miR-7854-3p, hsa-miR-548w, hsa-miR-575, hsa-miR-4668-5p, hsa-miR-29c-3p, hsa-miR-301b-3p, hsa-miR-519c-5p, hsa-miR-4658, hsa-miR-6843-3p, hsa-miR-7-2-3p, hsa-miR-3121-3p, hsa-miR-4328, hsa-miR-4497, hsa-miR-4649-5p,
hsa-miR-1296-3p, hsa-miR-526b-3p, hsa-miR-1245a, hsa-miR-30c-5p, hsa-miR-548au-5p, hsa-miR-3929, hsa-miR-195-3p, hsa-miR-744-5p, hsa-miR-297, hsa-miR-4731-5p, hsa-miR-451a, hsa-miR-3976, hsa-miR-4477a, hsa-miR-638, hsa-miR-510-5p, hsa-miR-6890-3p, hsa-miR-34b-5p, hsa-miR-4668-3p, hsa-miR-519b-3p, hsa-miR-500b-5p, hsa-miR-6753-5p, hsa-miR-548ae-3p, hsa-miR-766-5p, hsa-miR-874-3p, hsa-miR-3148,
hsa-miR-4999-3p, hsa-miR-7703, hsa-miR-4508, hsa-miR-616-5p, hsa-miR-154-5p, hsa-miR-140-3p, hsa-miR-8055, hsa-miR-371b-5p, hsa-miR-4716-3p, hsa-miR-215-3p, hsa-miR-6812-3p, hsa-miR-194-3p, hsa-miR-7162-3p, hsa-miR-4638-5p, hsa-miR-8078, hsa-miR-3622b-3p, hsa-miR-2053, hsa-miR-1206, hsa-miR-4478, hsa-miR-4487, hsa-miR-6825-5p, hsa-miR-383-5p, hsa-miR-374c-5p, hsa-miR-185-3p, hsa-miR-3614-3p,
hsa-miR-4660, hsa-miR-4465, hsa-miR-183-5p, hsa-miR-373-5p, hsa-miR-6827-5p, hsa-miR-3199, hsa-miR-6077, hsa-miR-3934-5p, hsa-miR-942-3p, hsa-miR-125b-2-3p, hsa-miR-1234-3p, hsa-miR-3125, hsa-miR-4492, hsa-miR-205-3p, hsa-miR-4283, hsa-miR-106b-5p, hsa-miR-4772-5p, hsa-let-7a-2-3p, hsa-miR-5187-5p, hsa-miR-510-3p, hsa-miR-607, hsa-miR-548aj-3p, hsa-miR-367-5p, hsa-miR-5196-5p, hsa-miR-4757-5p,
hsa-miR-6798-5p, hsa-miR-3912-5p, hsa-miR-519c-3p, hsa-miR-4330, hsa-miR-4745-3p, hsa-miR-28-3p, hsa-miR-1827, hsa-miR-361-5p, hsa-miR-25-3p, hsa-miR-4695-5p, hsa-miR-518f-5p, hsa-miR-3189-5p, hsa-miR-5011-5p, hsa-miR-548j-3p, hsa-miR-580-3p, hsa-miR-650, hsa-miR-6133, hsa-miR-1304-3p, hsa-miR-219a-1-3p, hsa-miR-92b-3p, hsa-miR-8066, hsa-miR-6859-5p, hsa-miR-519d-3p, hsa-miR-194-5p, hsa-miR-548a-3p,
hsa-miR-215-5p, hsa-miR-548e-3p, hsa-miR-23b-3p, hsa-miR-541-3p, hsa-miR-6808-3p, hsa-miR-922, hsa-miR-1179, hsa-miR-1262, hsa-miR-520b-3p, hsa-miR-548b-3p, hsa-miR-6883-3p, hsa-miR-6879-3p, hsa-miR-3919, hsa-miR-548ay-5p, hsa-miR-129-1-3p, hsa-miR-520h, hsa-miR-4795-5p, hsa-miR-548as-3p, hsa-miR-410-3p, hsa-miR-548h-5p, hsa-miR-548ak, hsa-let-7a-3p, hsa-miR-584-3p, hsa-miR-300, hsa-miR-4713-5p,
hsa-miR-6736-3p, hsa-miR-376c-3p, hsa-miR-6748-3p, hsa-miR-4632-3p, hsa-miR-4725-3p, hsa-miR-92a-1-5p, hsa-miR-6849-3p, hsa-miR-3907, hsa-miR-3529-3p, hsa-miR-1207-5p, hsa-miR-519a-5p, hsa-miR-4669, hsa-miR-577, hsa-miR-548s, hsa-miR-507, hsa-miR-30a-3p, hsa-miR-3145-5p, hsa-miR-559, hsa-miR-877-5p, hsa-miR-520e-3p, hsa-miR-449b-3p, hsa-miR-548aj-5p, hsa-let-7e-5p, hsa-miR-3686, hsa-miR-6507-3p,
hsa-miR-6894-5p, hsa-miR-526b-5p, hsa-miR-548g-5p, hsa-miR-4252, hsa-miR-5698, hsa-miR-1224-3p, hsa-miR-6510-5p, hsa-miR-1267, hsa-miR-548q, hsa-miR-31-3p, hsa-miR-6836-3p, hsa-miR-487b-3p, hsa-miR-1275, hsa-miR-130b-5p, hsa-miR-5683, hsa-miR-3662, hsa-miR-7-5p, hsa-miR-873-5p, hsa-miR-5581-5p, hsa-miR-4733-3p, hsa-miR-6869-5p, hsa-miR-4324, hsa-miR-4769-5p, hsa-miR-4670-3p, hsa-miR-6883-5p,
hsa-let-7b-5p, hsa-miR-6768-5p, hsa-miR-4755-3p, hsa-miR-2909, hsa-miR-6505-5p, hsa-let-7a-5p, hsa-miR-4708-5p, hsa-miR-548az-3p, hsa-miR-4739, hsa-miR-6126, hsa-miR-642b-3p, hsa-miR-548n, hsa-miR-23a-3p, hsa-miR-2682-5p, hsa-miR-8052, hsa-miR-302e, hsa-miR-6757-5p, hsa-miR-520c-3p, hsa-miR-520a-5p, hsa-miR-4498, hsa-miR-6744-3p, hsa-miR-339-5p, hsa-miR-4279, hsa-miR-27a-3p, hsa-miR-335-5p,
hsa-miR-1178-5p, hsa-miR-8071, hsa-miR-16-2-3p, hsa-miR-192-3p, hsa-miR-6735-5p, hsa-miR-4721, hsa-miR-497-5p, hsa-miR-223-5p, hsa-let-7f-1-3p, hsa-miR-424-5p, hsa-miR-3616-3p, hsa-miR-3161, hsa-miR-876-5p, hsa-miR-6800-3p, hsa-miR-450b-3p, hsa-miR-432-5p, hsa-miR-6074, hsa-miR-1914-5p, hsa-miR-3973, hsa-miR-429, hsa-miR-3925-3p, hsa-miR-8076, hsa-miR-4768-3p, hsa-miR-302c-3p, hsa-miR-423-5p,
hsa-miR-4724-5p, hsa-miR-6124, hsa-miR-491-3p, hsa-miR-4753-5p, hsa-miR-193a-5p, hsa-miR-490-5p, hsa-miR-3680-5p, hsa-miR-3918, hsa-miR-5699-3p, hsa-miR-4770, hsa-miR-93-5p, hsa-miR-548i, hsa-miR-1322, hsa-miR-6130, hsa-miR-26b-5p, hsa-miR-4467, hsa-miR-212-5p, hsa-miR-6511a-5p, hsa-miR-6790-5p, hsa-miR-6780b-5p, hsa-miR-1281, hsa-miR-4489, hsa-miR-6785-5p, hsa-miR-4457, hsa-miR-7107-5p,
hsa-miR-711, hsa-miR-6783-5p, hsa-miR-130a-3p, hsa-miR-372-5p, hsa-miR-548ar-5p, hsa-miR-6808-5p, hsa-miR-593-5p, hsa-miR-548p, hsa-miR-1297, hsa-miR-6821-3p, hsa-miR-6839-5p, hsa-miR-4756-5p, hsa-miR-548ap-5p, hsa-miR-4761-3p, hsa-miR-522-5p, hsa-miR-1323, hsa-miR-3167, hsa-miR-660-5p, hsa-miR-6873-5p, hsa-miR-508-5p, hsa-miR-4528, hsa-miR-10b-5p, hsa-miR-7843-3p, hsa-miR-613, hsa-miR-764,
hsa-miR-625-5p, hsa-miR-372-3p, hsa-miR-17-5p, hsa-miR-4717-5p, hsa-miR-4786-5p, hsa-miR-1-3p, hsa-miR-324-5p, hsa-miR-548as-5p, hsa-miR-544b, hsa-miR-30e-5p, hsa-miR-873-3p, hsa-miR-6779-3p, hsa-miR-3666, hsa-miR-24-1-5p, hsa-miR-770-5p, hsa-miR-1296-5p, hsa-miR-7853-5p, hsa-miR-6086, hsa-miR-182-5p, hsa-miR-3192-5p, hsa-miR-657, hsa-miR-3960, hsa-miR-4256, hsa-miR-940, hsa-miR-3611,
hsa-miR-5694, hsa-miR-6762-5p, hsa-miR-548bb-5p, hsa-miR-924, hsa-miR-4756-3p, hsa-miR-548aq-3p, hsa-miR-708-3p, hsa-miR-548o-5p, hsa-miR-1252-3p, hsa-miR-513a-5p, hsa-miR-3659, hsa-miR-5010-3p, hsa-miR-221-3p, hsa-miR-3606-5p, hsa-miR-10b-3p, hsa-miR-454-3p, hsa-miR-3922-5p, hsa-miR-19b-3p, hsa-miR-6809-5p, hsa-miR-1284, hsa-miR-5787, hsa-miR-3189-3p, hsa-miR-143-3p, hsa-miR-378c, hsa-miR-1910-3p,
hsa-miR-548ah-3p, hsa-miR-4709-5p, hsa-miR-4644, hsa-miR-6739-3p, hsa-miR-106a-5p, hsa-miR-6127, hsa-miR-4436b-3p, hsa-miR-670-3p, hsa-miR-149-5p, hsa-miR-7973, hsa-miR-8079, hsa-miR-515-5p, hsa-miR-3135b, hsa-miR-3184-5p, hsa-miR-548f-5p, hsa-miR-4705, hsa-miR-6870-5p, hsa-miR-4326, hsa-miR-193b-3p, hsa-miR-5189-3p, hsa-miR-548ab, hsa-miR-615-3p, hsa-miR-195-5p, hsa-miR-381-3p, hsa-miR-98-5p,
hsa-miR-6882-5p, hsa-miR-6516-5p, hsa-miR-3664-5p, hsa-miR-103a-3p, hsa-miR-3665, hsa-miR-6501-3p, hsa-miR-22-3p, hsa-miR-652-3p, hsa-miR-5579-5p, hsa-miR-301a-5p, hsa-miR-7106-3p, hsa-miR-514a-5p, hsa-miR-29a-3p, hsa-miR-6751-5p, hsa-miR-4659b-3p, hsa-miR-622, hsa-miR-1277-5p, hsa-miR-93-3p, hsa-miR-1247-3p, hsa-miR-3158-3p, hsa-miR-885-5p, hsa-miR-34a-5p, hsa-miR-601, hsa-miR-4437, hsa-miR-571,
hsa-miR-7157-5p, hsa-miR-508-3p, hsa-miR-4647, hsa-miR-4517, hsa-miR-155-5p, hsa-let-7b-3p, hsa-miR-7977, hsa-miR-6835-3p, hsa-miR-6835-5p, hsa-miR-509-3-5p, hsa-miR-595, hsa-miR-142-3p, hsa-miR-4270, hsa-miR-486-3p, hsa-miR-6729-5p, hsa-miR-1321, hsa-miR-511-3p, hsa-miR-548aw, hsa-miR-6134, hsa-miR-181a-2-3p, hsa-miR-548y, hsa-miR-6879-5p, hsa-miR-4438, hsa-miR-377-5p, hsa-miR-4253,
hsa-miR-4779, hsa-miR-6721-5p, hsa-miR-520c-5p, hsa-miR-885-3p, hsa-miR-6895-3p, hsa-miR-186-5p, hsa-miR-6730-5p, hsa-miR-4728-5p, hsa-miR-7153-3p, hsa-miR-7111-5p, hsa-miR-298, hsa-miR-6842-5p, hsa-miR-512-3p, hsa-miR-128-3p, hsa-miR-9-3p, hsa-miR-345-3p, hsa-miR-6813-3p, hsa-miR-5585-5p, hsa-miR-651-3p, hsa-miR-802, hsa-miR-192-5p, hsa-miR-449a, hsa-miR-2116-3p, hsa-miR-4323, hsa-miR-520g-3p,
hsa-miR-376a-3p, hsa-miR-130b-3p, hsa-miR-1976, hsa-miR-558, hsa-miR-129-5p, hsa-miR-4447, hsa-miR-4293, hsa-miR-6803-5p, hsa-miR-26a-5p, hsa-miR-1182, hsa-miR-107, hsa-miR-4325, hsa-miR-4510, hsa-miR-500b-3p, hsa-miR-301b-5p, hsa-miR-181a-5p, hsa-miR-4463, hsa-miR-3115, hsa-miR-6893-5p, hsa-miR-519b-5p, hsa-miR-4524a-5p, hsa-miR-6504-3p, hsa-miR-216a-3p, hsa-miR-548x-3p, hsa-miR-6797-5p,
hsa-miR-100-5p, hsa-miR-3909, hsa-miR-5589-3p, hsa-miR-1226-5p, hsa-miR-204-3p, hsa-miR-590-3p, hsa-miR-4295, hsa-miR-3065-3p, hsa-miR-5088-5p, hsa-miR-4493, hsa-miR-127-5p, hsa-miR-5584-3p, hsa-miR-518e-5p, hsa-miR-4659a-3p, hsa-miR-4476, hsa-miR-3681-3p, hsa-miR-365a-5p, hsa-miR-6758-5p, hsa-miR-4665-5p, hsa-miR-874-5p, hsa-miR-6502-3p, hsa-miR-4699-3p, hsa-miR-488-5p, hsa-miR-6840-3p, hsa-miR-6513-3p,
hsa-miR-449c-5p, hsa-miR-548aq-5p, hsa-miR-4524b-5p, hsa-miR-4667-5p, hsa-miR-6875-5p, hsa-miR-4468, hsa-miR-6845-3p, hsa-miR-3120-3p, hsa-miR-6858-5p, hsa-miR-4257, hsa-miR-519d-5p, hsa-miR-6800-5p, hsa-miR-513b-5p, hsa-miR-4696, hsa-miR-548a-5p, hsa-miR-6499-3p, hsa-miR-455-3p, hsa-miR-605-5p, hsa-miR-548ax, hsa-miR-302a-3p, hsa-miR-493-5p, hsa-miR-548j-5p, hsa-miR-548t-5p, hsa-miR-6747-3p, hsa-miR-660-3p,
hsa-miR-574-5p, hsa-miR-6512-3p, hsa-miR-640, hsa-miR-4421, hsa-miR-3935, hsa-miR-218-5p, hsa-miR-3124-3p, hsa-miR-6891-5p, hsa-miR-3678-3p, hsa-miR-3190-5p, hsa-miR-1290, hsa-miR-6848-3p, hsa-miR-503-5p, hsa-miR-3612, hsa-miR-6864-5p, hsa-miR-5584-5p, hsa-miR-665, hsa-miR-4774-3p, hsa-miR-627-5p, hsa-miR-6770-5p, hsa-miR-6836-5p, hsa-miR-875-5p, hsa-miR-4786-3p, hsa-miR-4663, hsa-miR-134-5p,
hsa-miR-892c-5p, hsa-miR-1238-3p, hsa-miR-6856-5p, hsa-miR-3910, hsa-miR-4772-3p, hsa-miR-122-3p, hsa-miR-4632-5p, hsa-miR-6804-5p, hsa-miR-185-5p, hsa-miR-548t-3p, hsa-miR-5697, hsa-miR-105-5p, hsa-miR-32-5p, hsa-miR-518c-5p, hsa-miR-30b-5p, hsa-miR-4782-5p, hsa-miR-766-3p, hsa-miR-6759-3p, hsa-miR-5582-5p, hsa-miR-1-5p, hsa-miR-518d-5p, hsa-miR-21-5p, hsa-miR-302d-3p, hsa-miR-1253, hsa-miR-548f-3p,
hsa-miR-524-5p, hsa-miR-4689, hsa-miR-548ad-5p, hsa-miR-4310, hsa-miR-5047, hsa-miR-4448, hsa-miR-4700-5p, hsa-miR-8057, hsa-miR-2276-3p, hsa-miR-132-3p, hsa-miR-30e-3p, hsa-miR-5695, hsa-miR-6881-3p, hsa-miR-6790-3p, hsa-miR-6088, hsa-miR-4795-3p, hsa-miR-520a-3p, hsa-miR-212-3p, hsa-miR-3157-5p, hsa-miR-599, hsa-miR-6856-3p, hsa-miR-4803, hsa-miR-606, hsa-miR-892b, hsa-miR-641,
hsa-miR-29b-3p, hsa-miR-5681a, hsa-miR-6838-5p, hsa-miR-624-5p, hsa-miR-3150b-3p, hsa-let-7g-3p, hsa-miR-585-3p, hsa-miR-7-1-3p, hsa-miR-758-3p, hsa-miR-4297, hsa-miR-4433a-3p, hsa-miR-6729-3p, hsa-miR-193a-3p, hsa-miR-3613-3p, hsa-miR-8068, hsa-miR-663a, hsa-miR-1283, hsa-miR-6834-5p, hsa-miR-4290, hsa-miR-20a-5p, hsa-miR-3173-3p, hsa-miR-98-3p, hsa-miR-6089, hsa-miR-6791-3p, hsa-miR-5001-5p,
hsa-miR-769-3p, hsa-miR-4294, hsa-miR-548ay-3p, hsa-miR-18a-5p, hsa-miR-302b-3p, hsa-miR-365a-3p, hsa-miR-6727-3p, hsa-miR-548x-5p, hsa-miR-367-3p, hsa-miR-557, hsa-miR-18a-3p, hsa-miR-205-5p, hsa-miR-6829-3p, hsa-miR-4763-3p, hsa-miR-15b-5p, hsa-miR-487b-5p, hsa-miR-4712-5p, hsa-miR-3617-5p, hsa-miR-363-3p, hsa-miR-4747-5p, hsa-miR-6129, hsa-miR-4750-3p, hsa-miR-654-5p, hsa-miR-935, hsa-miR-26a-1-3p,
hsa-miR-760, hsa-miR-5693, hsa-miR-3688-3p, hsa-miR-7106-5p, hsa-miR-4793-3p, hsa-miR-642a-3p, hsa-miR-6757-3p, hsa-miR-223-3p, hsa-miR-4428, hsa-miR-3141, hsa-miR-141-3p, hsa-miR-1252-5p, hsa-miR-204-5p, hsa-miR-92a-3p, hsa-miR-20b-5p, hsa-miR-370-3p, hsa-miR-454-5p, hsa-miR-23c, hsa-miR-655-3p, hsa-miR-526a-5p, hsa-miR-548c-5p, hsa-miR-4714-5p, hsa-miR-552-5p, hsa-miR-630, hsa-miR-3655,
hsa-miR-488-3p, hsa-miR-518a-5p, hsa-miR-548b-5p, hsa-miR-4533, hsa-miR-6862-5p, hsa-miR-5706, hsa-miR-3190-3p, hsa-miR-6778-3p, hsa-miR-3201, hsa-miR-548at-3p, hsa-miR-4767, hsa-miR-484, hsa-miR-668-5p, hsa-miR-4791, hsa-miR-6744-5p, hsa-miR-605-3p, hsa-miR-4426, hsa-miR-4742-3p, hsa-miR-6720-5p, hsa-miR-7152-5p, hsa-miR-146a-5p, hsa-miR-197-3p, hsa-miR-15b-3p, hsa-miR-637, hsa-miR-6132,
hsa-miR-744-3p, hsa-miR-1307-3p, hsa-miR-527, hsa-miR-7110-5p, hsa-miR-1825, hsa-miR-504-3p, hsa-miR-206, hsa-miR-6754-5p, hsa-miR-548az-5p, hsa-miR-561-3p, hsa-miR-1468-3p, hsa-miR-921, hsa-miR-4255, hsa-miR-6888-5p, hsa-miR-3152-5p, hsa-miR-10a-5p, hsa-miR-15a-5p, hsa-miR-1225-3p, hsa-miR-371a-5p, hsa-miR-4423-5p, hsa-miR-532-3p, hsa-miR-6832-3p, hsa-miR-6802-5p, hsa-miR-4676-5p, hsa-miR-4501,
hsa-miR-6833-5p, hsa-miR-7151-3p

microRNA set: G2/M transition of mitotic cell cycle (GO:0000086)
